Organism: Homo sapiens
Source: Harmonizome dataset GO Cellular Component Annotations 2023
Set type: cellular component
Association: gene-cellular component associations from curated gene annotations
Measurement: association by literature curation

Genes (371):
ABCB7, ACAD11, ACAD9, ADCK1, AFG3L2, AGK, AIFM1, AIFM3, ALAS2, ALDH18A1, APOO, AQP8, ATAD3A, ATP5F1A, ATP5F1B, ATP5F1C, ATP5F1D, ATP5F1E, ATP5F1EP2, ATP5MC1, ATP5MC2, ATP5MC3, ATP5ME, ATP5MF, ATP5MG,
ATP5MGL, ATP5MJ, ATP5MK, ATP5PB, ATP5PD, ATP5PF, ATP5PO, AURKAIP1, BCS1L, BDH1, BOK, CABS1, CCDC51, CDS2, CHCHD1, CHCHD3, CHCHD6, CHDH, CIBAR1, CKMT1A, CKMT2, CLPX, CLU, COA1, COA3,
COA8, COQ2, COQ3, COQ4, COQ5, COQ6, COQ7, COQ9, COX10, COX11, COX15, COX16, COX18, COX20, COX4I1, COX5A, COX5B, COX6A1, COX6B1, COX6C, COX7A2L, COX7B, COX7C, COX8A, COXFA4,
CPT2, CRLS1, CYC1, CYCS, CYP11A1, CYP11B1, CYP11B2, CYP1A1, CYP24A1, CYP2E1, DAP3, DHFR2, DHODH, DMAC1, DMAC2L, DNAJC19, DNAJC30, ECSIT, EFHD1, ENDOG, ETFDH, EXOG, FECH, FLVCR1, FOXRED1,
GADD45GIP1, GCAT, GHITM, GPD2, HADHA, HADHB, HCRT, HIGD1A, HSD3B1, HSD3B2, HSP90B2P, HSPD1, IFI6, IMMP1L, IMMP2L, IMMT, KGD4, L2HGDH, LDHB, LETM1, LGALS3, LRRK2, MAIP1, MCU, MCUB,
MCUR1, MGARP, MICOS13, MICU1, MICU2, MICU3, MPC1, MPC1L, MPC2, MPV17, MPV17L2, MRPL1, MRPL10, MRPL11, MRPL12, MRPL13, MRPL14, MRPL16, MRPL17, MRPL18, MRPL19, MRPL2, MRPL20, MRPL21, MRPL22,
MRPL23, MRPL24, MRPL27, MRPL28, MRPL3, MRPL30, MRPL33, MRPL34, MRPL35, MRPL36, MRPL37, MRPL38, MRPL39, MRPL4, MRPL40, MRPL41, MRPL42, MRPL43, MRPL44, MRPL45, MRPL46, MRPL47, MRPL48, MRPL49, MRPL50,
MRPL51, MRPL52, MRPL53, MRPL54, MRPL55, MRPL57, MRPL58, MRPL9, MRPS10, MRPS11, MRPS12, MRPS14, MRPS15, MRPS16, MRPS17, MRPS18A, MRPS18B, MRPS18C, MRPS2, MRPS21, MRPS22, MRPS23, MRPS24, MRPS25, MRPS26,
MRPS27, MRPS28, MRPS30, MRPS31, MRPS33, MRPS34, MRPS5, MRPS6, MRPS7, MRPS9, MRS2, MTCO2P12, MTFP1, MTG1, MTG2, MTLN, MYOC, NDUFA1, NDUFA10, NDUFA11, NDUFA12, NDUFA13, NDUFA2, NDUFA3, NDUFA5,
NDUFA6, NDUFA7, NDUFA8, NDUFAB1, NDUFAF1, NDUFAF2, NDUFAF3, NDUFAF4, NDUFAF5, NDUFAF6, NDUFB1, NDUFB10, NDUFB11, NDUFB2, NDUFB3, NDUFB4, NDUFB5, NDUFB6, NDUFB7, NDUFB8, NDUFB9, NDUFC1, NDUFC2, NDUFS3, NDUFS4,
NDUFS5, NDUFS6, NDUFV1, NDUFV2, NDUFV3, NME4, NNT, NOA1, OMA1, OPA1, PAM16, PARL, PDE2A, PGAM5, PGS1, PHB1, PHB2, PINK1, PLA2G4A, PLA2G4B, PLSCR3, PMPCA, PMPCB, PRODH, PSEN1,
PSEN2, PTCD3, RCC1L, RDH13, RPS3, RSAD2, SCO1, SCO2, SDHA, SDHB, SDHC, SDHD, SDSL, SFXN1, SHMT2, SLC22A14, SLC25A1, SLC25A10, SLC25A11, SLC25A12, SLC25A13, SLC25A14, SLC25A15, SLC25A16, SLC25A18,
SLC25A19, SLC25A2, SLC25A20, SLC25A21, SLC25A22, SLC25A26, SLC25A27, SLC25A29, SLC25A3, SLC25A32, SLC25A38, SLC25A4, SLC25A5, SLC25A51, SLC25A6, SLC27A1, SLC30A2, SLC41A3, SLC8B1, SLC9B2, SMDT1, SMIM20, SPG7, SQOR, SRC,
STMP1, STOML2, TAFAZZIN, TAMM41, TIMM10, TIMM10B, TIMM13, TIMM17A, TIMM17B, TIMM22, TIMM23, TIMM29, TIMM44, TIMM50, TIMM9, TIMMDC1, TMEM11, TMEM126B, TMEM160, TMEM177, TMEM186, TMEM223, TMEM242, TMEM65, TMEM70,
TOMM40, TTC19, TYMS, UCP1, UCP2, UCP3, UQCC1, UQCC2, UQCC3, UQCC4, UQCC5, UQCC6, UQCR10, UQCR11, UQCRB, UQCRC1, UQCRC2, UQCRFS1, UQCRH, UQCRQ, YME1L1

Gene list: mitochondrial inner membrane
The inner, i.e. lumen-facing, lipid bilayer of the mitochondrial envelope. It is highly folded to form cristae. (Gene Ontology, GO_0005743)
Link: http://amigo.geneontology.org/amigo/term/GO:0005743
